Organism: Homo sapiens
Source: Comparative Toxicogenomics Database

Therapeutic target genes (9):
- NTS (neurotensin): PMID 20882060
- CCK (cholecystokinin): PMID 2862602, 4040614
- TRH (thyrotropin releasing hormone): PMID 2547386
- CNR2 (cannabinoid receptor 2): PMID 31877572
- ADORA1 (adenosine A1 receptor): PMID 9407998
- CNR1 (cannabinoid receptor 1): PMID 10318961, 27149200, 27535976, 31877572
- PPP1R1B (protein phosphatase 1 regulatory inhibitor subunit 1B): PMID 20682746
- POMC (proopiomelanocortin): PMID 2999739, 6329457
- AGT (angiotensinogen): PMID 1034924

Marker or mechanism genes (9):
- CALCA (calcitonin related polypeptide alpha): PMID 6293644, 6303368, 6686863
- CNR1 (cannabinoid receptor 1): PMID 10318961, 27149200, 27535976, 31877572
- DRD1 (dopamine receptor D1): PMID 1365866, 3283778, 7845605
- DRD2 (dopamine receptor D2): PMID 1365866, 3283778, 7845605, 9618422
- FYN (FYN proto-oncogene, Src family tyrosine kinase): PMID 16407246
- GCG (glucagon): PMID 9798264
- POMC (proopiomelanocortin): PMID 2999739, 6329457
- PRL (prolactin): PMID 7197982
- TH (tyrosine hydroxylase): PMID 10984662, 9822156

Disease: Catalepsy
Identifier: MESH:D002375
